Apoptosis suppressors, FerrDb: gene and evidence
Organism: Homo sapiens
Each line gives the evidence, then the gene.

GOBP: negative regulation of apoptotic process [VPS54 inhibits Apoptosis; go] -> VPS54
GOBP: negative regulation of apoptotic process [ITGA5 inhibits Apoptosis; go] -> ITGA5
GOBP: negative regulation of apoptotic process [YME1L1 inhibits Apoptosis; go] -> YME1L1
GOBP: negative regulation of apoptotic process [HCK inhibits Apoptosis; go] -> HCK
GOBP: negative regulation of apoptotic process [FGF4 inhibits Apoptosis; go] -> FGF4
GOBP: negative regulation of apoptotic process [NPPC inhibits Apoptosis; go] -> NPPC
GOBP: negative regulation of apoptotic process [BDNF inhibits Apoptosis; go] -> BDNF
GOBP: negative regulation of apoptotic process [ERFE inhibits Apoptosis; go] -> ERFE
GOBP: negative regulation of apoptotic process [PRAMEF26 inhibits Apoptosis; go] -> PRAMEF26
GOBP: negative regulation of apoptotic process [CFL1 inhibits Apoptosis; go] -> CFL1
GOBP: negative regulation of apoptotic process [ATF4 inhibits Apoptosis; go] -> ATF4
GOBP: negative regulation of apoptotic process [PLK2 inhibits Apoptosis; go] -> PLK2
GOBP: negative regulation of apoptotic process [VTCN1 inhibits Apoptosis; go] -> VTCN1
GOBP: negative regulation of apoptotic process [EPO inhibits Apoptosis; go] -> EPO
GOBP: negative regulation of apoptotic process [IL1B inhibits Apoptosis; go] -> IL1B
GOBP: negative regulation of apoptotic process [IL1A inhibits Apoptosis; go] -> IL1A
GOBP: negative regulation of apoptotic process [NKX2-6 inhibits Apoptosis; go] -> NKX2-6
GOBP: negative regulation of apoptotic process [SFRP1 inhibits Apoptosis; go] -> SFRP1
GOBP: negative regulation of apoptotic process [ERCC5 inhibits Apoptosis; go] -> ERCC5
GOBP: negative regulation of apoptotic process [UCN inhibits Apoptosis; go] -> UCN
GOBP: negative regulation of apoptotic process [HSP90AB1 inhibits Apoptosis; go] -> HSP90AB1
GOBP: negative regulation of apoptotic process [FGF8 inhibits Apoptosis; go] -> FGF8
GOBP: negative regulation of apoptotic process [TMBIM6 inhibits Apoptosis; go] -> TMBIM6
GOBP: negative regulation of apoptotic process [CCL21 inhibits Apoptosis; go] -> CCL21
GOBP: negative regulation of apoptotic process [GRINA inhibits Apoptosis; go] -> GRINA
